Organism: Saccharomyces cerevisiae S288C
Source: Gene Ontology annotations
Aspect: molecular function
Evidence codes: IBA biological aspect of ancestor; IDA direct assay; IEA electronic annotation; IMP mutant phenotype

Genes annotated directly (11):
- VBA3: enables, IDA PMID:15572352; IMP PMID:15572352
- VBA2 (Vba2p): enables, IDA PMID:15572352; IMP PMID:15572352; IBA
- LYP1 (lysine permease): enables, IDA PMID:10654085
- VBA4 (Vba4p): enables, IBA
- ILT1 (Ilt1p): enables, IBA
- ALP1 (arginine permease ALP1): enables, IDA PMID:10654085
- YPQ1: enables, IMP PMID:23169667; IBA; IEA
- VBA1 (Vba1p): enables, IDA PMID:15572352; IMP PMID:15572352; IBA
- RTC2: enables, IMP PMID:23169667; IBA; IEA
- CAN1 (arginine permease CAN1): enables, IDA PMID:10654085
- YPQ2 (Ypq2p): enables, IMP PMID:23169667; IEA

Further genes annotated to more specific terms (5):
- HIP1 (histidine permease)
- AVT6 (aspartate/glutamate transporter)
- AVT1 (Avt1p)
- AVT7 (Avt7p)
- AVT5

GO term: basic amino acid transmembrane transporter activity
Enables the transfer of basic amino acids from one side of a membrane to the other. Basic amino acids have side chains with a positive charge at pH 7.3.
Identifier: GO:0015174
Synonyms: basic amino acid permease activity
Parent terms: is a amino acid transmembrane transporter activity
Child terms with annotated genes: high-affinity basic amino acid transmembrane transporter activity (1); L-histidine transmembrane transporter activity (6); L-lysine transmembrane transporter activity (5); L-arginine transmembrane transporter activity (5)
